Organism: Xenopus tropicalis
Source: Alliance of Genome Resources disease annotations
Evidence codes: IEA electronic annotation

Associated genes (5):
- bdnf (brain-derived neurotrophic factor): implicated via orthology, IEA based on BDNF (Hsa)
- cnga3 (cyclic nucleotide gated channel alpha 3): implicated via orthology, IEA based on CNGA3 (Hsa)
- cngb3 (cyclic nucleotide gated channel beta 3): implicated via orthology, IEA based on CNGB3 (Hsa)
- gnat2 (guanine nucleotide binding protein (G protein), alpha transducing activity polypeptide 2): implicated via orthology, IEA based on GNAT2 (Hsa)
- tyr (tyrosinase): implicated via orthology, IEA based on tyr (Dre)

Further genes annotated to more specific terms (5):
opn1sw, atf6, pde6c, pde6h, opn1lw

Disease: color blindness
A blindness that is characterized by the inability or decreased ability to see color, or perceive color differences, under normal lighting conditions.
Identifier: DOID:13399
Synonyms: color vision defect; color vision defects; color vision deficiency; colour blindnes; colour blindness; colour vision deficiency
Parent terms: is a blindness
Child terms with annotated genes: blue color blindness (1); red-green color blindness (1); red color blindness (1); achromatopsia (7)
